Organism: Homo sapiens
Source: Probes & Drugs

Targets (5):
- AR (androgen receptor): biochemical pActivity 8.05; cellular pActivity 8.21
- ESR1 (estrogen receptor 1): biochemical pActivity 5.7; cellular pActivity 5.72
- NR3C1 (nuclear receptor subfamily 3 group C member 1): biochemical pActivity 6.92; cellular pActivity 7.07
- NR3C2 (nuclear receptor subfamily 3 group C member 2): biochemical pActivity 5.8; cellular pActivity 5.8
- PGR (progesterone receptor): modulator, antagonist; biochemical pActivity 9.0; cellular pActivity 9.61; drug target

Compound: ASOPRISNIL
